amidefrine
Rattus norvegicus, DrugCentral

Targets (6):
- Adra1a (adrenoceptor alpha 1A): pIC50 4.4; gpcr
- Adra1b (adrenoceptor alpha 1B): pIC50 4.4; gpcr
- Adra1d (adrenoceptor alpha 1D): pIC50 4.4; gpcr
- Adra2a (adrenoceptor alpha 2A): pIC50 4.72; gpcr
- Adra2b (adrenoceptor alpha 2B): pIC50 4.72; gpcr
- Adra2c (adrenoceptor alpha 2C): pIC50 4.72; gpcr
